# neuronal ceroid lipofuscinosis 2

Organism: Mus musculus
Source: Rat Genome Database disease ontology annotations
Evidence codes: IAGP association of genotype and phenotype; ISO sequence orthology

A neuronal ceroid lipofuscinosis that is characterized by 'curvilinear' profile lipopigment pattern and has material basis in homozygous or compound heterozygous mutation in the TPP1 gene on chromosome 11p15.

Genes annotated directly (2):
- Mfsd8 (major facilitator superfamily domain containing 8): ISO from ClinVar PMID:16199547
- Tpp1 (tripeptidyl peptidase I): IAGP from MouseDO; ISO from CTD; ISO from OMIM; 1 more

Identifier: DOID:0110726
Synonyms: CLN2; Jansky-Bielschowsky disease; neuronal ceroid lipofuscinosis 2 variable age at onset; neuronal ceroid lipofuscinosis type 2
Parent terms: is a autosomal recessive disease; is a neuronal ceroid lipofuscinosis
